microRNA set: neutrophil clearance (GO:0097350)
Species: Homo sapiens
Database: miEAA, GO Annotations indirect mature

microRNAs (174):
hsa-miR-150-5p hsa-miR-548a-3p hsa-miR-6791-3p hsa-miR-3677-5p hsa-miR-205-5p hsa-miR-196a-5p hsa-miR-4699-3p hsa-miR-218-5p hsa-miR-181b-5p hsa-miR-4682 hsa-miR-6749-3p hsa-miR-6878-3p hsa-miR-4744 hsa-let-7g-3p hsa-miR-148b-3p hsa-miR-450b-5p hsa-miR-6891-3p hsa-miR-1200 hsa-miR-6809-5p hsa-miR-129-5p hsa-miR-6807-5p hsa-miR-4742-5p hsa-miR-1179 hsa-miR-3680-3p hsa-miR-6798-5p
hsa-miR-302e hsa-miR-8084 hsa-miR-4284 hsa-miR-548ae-3p hsa-miR-320a-3p hsa-miR-302c-3p hsa-miR-302d-3p hsa-miR-1911-3p hsa-miR-106a-5p hsa-miR-4645-5p hsa-miR-6792-3p hsa-miR-4707-3p hsa-miR-4772-3p hsa-miR-4757-5p hsa-miR-20a-5p hsa-miR-3152-3p hsa-miR-17-5p hsa-miR-3177-5p hsa-miR-374c-3p hsa-miR-4778-3p hsa-miR-6890-3p hsa-miR-106a-3p hsa-miR-4673 hsa-miR-4733-3p hsa-miR-4727-3p
hsa-miR-5000-3p hsa-miR-6778-3p hsa-miR-520e-3p hsa-let-7a-2-3p hsa-let-7g-5p hsa-miR-6821-3p hsa-miR-26b-5p hsa-miR-1281 hsa-miR-302b-3p hsa-miR-200a-3p hsa-miR-452-3p hsa-miR-142-3p hsa-miR-219a-1-3p hsa-miR-92a-3p hsa-miR-4436a hsa-miR-122-3p hsa-miR-652-3p hsa-miR-324-3p hsa-miR-520a-3p hsa-miR-6072 hsa-miR-302d-5p hsa-miR-18a-3p hsa-miR-1237-3p hsa-miR-4793-5p hsa-miR-5196-3p
hsa-miR-373-3p hsa-miR-642a-3p hsa-miR-4460 hsa-miR-1236-3p hsa-miR-100-5p hsa-miR-1913 hsa-miR-520b-3p hsa-miR-6515-3p hsa-miR-595 hsa-miR-193a-3p hsa-miR-512-3p hsa-miR-6868-3p hsa-miR-548j-3p hsa-miR-4424 hsa-miR-670-3p hsa-miR-30a-5p hsa-miR-642b-3p hsa-miR-4798-5p hsa-miR-507 hsa-miR-21-5p hsa-miR-520d-3p hsa-miR-6881-3p hsa-miR-520h hsa-miR-6870-3p hsa-miR-660-3p
hsa-miR-6506-5p hsa-miR-4252 hsa-miR-212-5p hsa-miR-891b hsa-miR-6790-3p hsa-miR-6741-3p hsa-miR-6744-3p hsa-miR-193b-3p hsa-miR-520c-3p hsa-miR-648 hsa-miR-526b-3p hsa-miR-4691-5p hsa-miR-4668-5p hsa-miR-5193 hsa-miR-148a-3p hsa-miR-1248 hsa-let-7e-5p hsa-miR-519d-3p hsa-miR-335-5p hsa-miR-328-3p hsa-miR-302a-3p hsa-miR-4433b-3p hsa-miR-4485-5p hsa-miR-7161-5p hsa-miR-571
hsa-miR-520g-3p hsa-miR-16-5p hsa-miR-548aj-3p hsa-miR-548ar-3p hsa-miR-4324 hsa-miR-548u hsa-miR-1307-3p hsa-let-7b-5p hsa-miR-1247-3p hsa-miR-106b-5p hsa-miR-22-3p hsa-miR-4638-5p hsa-miR-6727-3p hsa-miR-6753-5p hsa-miR-181d-5p hsa-miR-4722-3p hsa-miR-221-3p hsa-miR-5589-5p hsa-miR-877-3p hsa-miR-548e-3p hsa-miR-548av-3p hsa-miR-93-5p hsa-miR-5089-5p hsa-miR-544b hsa-miR-6829-3p
hsa-miR-4509 hsa-miR-1304-3p hsa-miR-302b-5p hsa-miR-20b-5p hsa-miR-619-5p hsa-miR-6747-3p hsa-miR-372-3p hsa-miR-4275 hsa-miR-1183 hsa-miR-191-3p hsa-miR-548f-3p hsa-miR-153-3p hsa-miR-34a-5p hsa-miR-141-5p hsa-miR-548am-3p hsa-miR-548ah-3p hsa-miR-1976 hsa-miR-548aq-3p hsa-miR-557 hsa-miR-4731-5p hsa-miR-3174 hsa-miR-548x-3p hsa-miR-186-3p hsa-miR-548az-3p
